syntaxin-3 binding
Homo sapiens, Gene Ontology annotations

Binding to a syntaxin-3 SNAP receptor.

Identifier: GO:0030348
Parent terms: is a syntaxin binding
Aspect: molecular function
Evidence codes: IBA biological aspect of ancestor; IPI physical interaction

Genes annotated directly (1):
- STXBP2 (syntaxin binding protein 2): enables, IPI with STX3 PMID:18588921; IBA
